Organism: Rattus norvegicus
Source: Gene Ontology annotations
Aspect: biological process
Evidence codes: IEP expression pattern

Genes annotated directly (2):
- Snca (synuclein alpha): involved in, IEP PMID:19818834
- Sncg (synuclein, gamma): involved in, IEP PMID:19818834

Further genes annotated to more specific terms (1):
- Ppp1r15a (protein phosphatase 1, regulatory subunit 15A)

GO term: response to desipramine
Any process that results in a change in state or activity of a cell or an organism (in terms of movement, secretion, enzyme production, gene expression, etc.) as a result of a desipramine stimulus.
Identifier: GO:1904307
Parent terms: is a response to nitrogen compound
Child terms with annotated genes: cellular response to desipramine (1)
